Organism: Homo sapiens
Source: Human Phenotype Ontology gene annotations

Genes with this phenotype in their diseases (2):
- PNP (purine nucleoside phosphorylase): purine nucleoside phosphorylase deficiency (OMIM:613179)
- JAK3 (Janus kinase 3): T-B+ severe combined immunodeficiency due to JAK3 deficiency (OMIM:600802, 2/2)

Further genes annotated to more specific terms (297):
AARS1, ADA, ADA2, ADAM17, ADAMTS3, AICDA, AK2, ALB, ALG12, ARHGEF1, ARPC5, ATM, ATP6AP1, ATP6AP2, B2M, BACH2, BCL10, BLM, BLNK, BTK, CARD10, CARD11, CARD9, CARMIL2, CARS1,
CASP10, CASP8, CAVIN1, CBLB, CCBE1, CCND1, CD19, CD247, CD27, CD28, CD3D, CD3E, CD3G, CD40, CD40LG, CD55, CD70, CD79A, CD79B, CD81, CDCA7, CDSN, CIITA, CISD2, CNBP,
COL1A1, COL7A1, COPZ1, CPLX1, CR2, CSNK2A1, CTBP1, CTLA4, CTNNBL1, CTPS1, CXCR4, DBR1, DCLRE1C, DMRT2, DNMT3B, DOCK11, DOCK8, DRG1, DSG1, EGFR, ELANE, EPG5, ERCC2, ERCC3, EXTL3,
FAS, FASLG, FAT4, FBXL4, FLNA, FLT3LG, FNIP1, FOXP3, GBA1, GPC3, GPC4, GPR35, GTF2E2, GTF2H5, HELLS, HLA-DQA1, HLA-DQB1, HLA-DRB1, ICOS, ICOSLG, IFIH1, IFNGR1, IGHG2, IGHM, IGKC,
IGLL1, IKBKB, IKBKG, IKZF1, IKZF2, IL12A, IL12RB1, IL21, IL21R, IL2RA, IL2RB, IL2RG, IL6R, IL6ST, IL7R, IPO8, IRAK4, IRF1, IRF2BP2, IRF4, IRF5, ITCH, ITGAV, ITK, ITPR3,
IVNS1ABP, KDM6A, KLHDC8B, KMT2D, KNSTRN, KRT14, KRT5, KRT74, KRT9, LAMTOR2, LAT, LCK, LETM1, LIG1, LIG4, LRBA, LRRC8A, LYN, MAN2B1, MAN2B2, MAP3K14, MGAT2, MMEL1, MOGS, MPLKIP,
MS4A1, MSN, MST1, MTHFD1, MTOR, MUC5B, MVK, MYD88, MYSM1, NAE1, NBN, NCKAP1L, NELFA, NFE2L2, NFKB1, NFKB2, NFKBIA, NHEJ1, NLRP1, NRAS, NSD2, NSMCE3, OAS1, ORAI1, OTULIN,
PDCD1, PEPD, PGM3, PIGG, PIGT, PIK3CD, PIK3CG, PIK3R1, PLCG2, PLVAP, PMM2, POLD1, POLD3, POLE, POMP, POU2AF1, PRF1, PRIM1, PRKCD, PSMB4, PSMB8, PSMB9, PSTPIP1, PTCRA, PTEN,
PTPRC, RAC2, RAG1, RAG2, RAI1, RASGRP1, RBM8A, RECQL4, REL, RFX5, RFXANK, RFXAP, RIPK1, RMRP, RNF113A, RNF168, RNF31, RNU4ATAC, RNU6ATAC, RPA1, RTEL1, SAMD9L, SASH3, SCARB2, SEC61A1,
SEL1L, SEMA4D, SETX, SFTPA2, SFTPC, SH2D1A, SH3KBP1, SIK3, SKIC2, SKIC3, SLC19A1, SLC25A13, SLC39A7, SLC46A1, SLC5A6, SLC7A7, SMARCAL1, SON, SP110, SPI1, SPIB, SPINK5, SPPL2A, STAT2, STAT3,
STAT5B, STAT6, STIM1, STING1, STX11, STXBP2, SYK, TARS1, TCF3, TCF4, TCN2, TERC, TERT, TFRC, TGFB1, TIMM8A, TLR8, TNFRSF11A, TNFRSF13B, TNFRSF13C, TNFRSF1B, TNFRSF9, TNFSF15, TNPO3, TOM1,
TONSL, TOP2B, TP53, TPP2, TRAF3, TRMU, TRNT1, TTC7A, TYK2, TYMS, UHRF1, UNC13D, UNG, VPS33A, VPS45, WAS, XIAP, ZAP70, ZBTB24, ZEB2, ZNF341, ZNF808

Phenotype: Abnormal B cell physiology
An abnormality of the physiological functioning of B cells.
Identifier: HP:0005372
Synonyms: Abnormality of B cell physiology; Reduced B cell function
Parent terms: is a Abnormal lymphocyte physiology
Child terms with annotated genes: Impaired memory B cell generation (2); Impaired Ig class switch recombination (4); Defective B cell activation (3); Abnormal circulating immunoglobulin concentration (298); Abnormal immunoglobulin level in body fluid (1)
